# SPHEROCYTOSIS, HEREDITARY, 2

Organism: Homo sapiens
Source: DisGeNET, all sources
Class: Disease or Syndrome

Score 0.3 or more (1):
- SPTB (spectrin beta, erythrocytic)

Score below 0.1, mostly text-mined (7):
- CREBBP (CREB binding lysine acetyltransferase)
- CSF1 (colony stimulating factor 1)
- EIF4E (eukaryotic translation initiation factor 4E)
- GATA1 (GATA binding protein 1)
- OPN1LW (opsin 1, long wave sensitive)
- PAG1 (phosphoprotein membrane anchor with glycosphingolipid microdomains 1)
- PCBP4 (poly(rC) binding protein 4)

UMLS: C2674219
